Cell type: Goblet cell, Intestinal crypt
Species: Mus musculus
Database: CellMarker 2.0
Cell Ontology: CL:0000160
Papers: Single-cell messenger RNA sequencing reveals rare intestinal cell types. Nature 2015 (PMID 26287467) | Deterministic scRNA-seq captures variation in  intestinal crypt and organoid composition. Nature methods 2022 (PMID 35165449)
Tissue: Intestinal crypt
Condition: normal

Marker genes (321):
- 1700037C18Rik: single-cell sequencing (PMID 26287467)
- 2200002D01Rik: single-cell sequencing (PMID 26287467)
- 2310030G06Rik (RIKEN cDNA 2310030G06 gene): single-cell sequencing (PMID 26287467)
- 44622: single-cell sequencing (PMID 26287467)
- 9330158H04Rik: single-cell sequencing (PMID 26287467)
- Aars1: single-cell sequencing (PMID 26287467)
- Acly: single-cell sequencing (PMID 26287467)
- Acsl5: single-cell sequencing (PMID 26287467)
- Actb: single-cell sequencing (PMID 26287467)
- Actn1: single-cell sequencing (PMID 26287467)
- Acy3: single-cell sequencing (PMID 26287467)
- Adh1: single-cell sequencing (PMID 26287467)
- Agr2: single-cell sequencing (PMID 26287467)
- Aldh1a1: single-cell sequencing (PMID 26287467)
- Aldh3b2 (aldehyde dehydrogenase 3 family, member B2): single-cell sequencing (PMID 26287467)
- Aldh4a1: single-cell sequencing (PMID 26287467)
- Aldoa: single-cell sequencing (PMID 26287467)
- Aldob: single-cell sequencing (PMID 26287467)
- Alpi: single-cell sequencing (PMID 26287467)
- Ano7: single-cell sequencing (PMID 26287467)
- Apoa1: single-cell sequencing (PMID 26287467)
- Apoa4: single-cell sequencing (PMID 26287467)
- Apoc2: single-cell sequencing (PMID 26287467)
- Apoc3: single-cell sequencing (PMID 26287467)
- Arhgef10l: single-cell sequencing (PMID 26287467)
- Asns: single-cell sequencing (PMID 26287467)
- Asph (aspartate-beta-hydroxylase): single-cell sequencing (PMID 26287467)
- Atp1a1: single-cell sequencing (PMID 26287467)
- Atp5f1c: single-cell sequencing (PMID 26287467)
- Atp5mc3: single-cell sequencing (PMID 26287467)
- Atp5po: single-cell sequencing (PMID 26287467)
- B3galnt2: single-cell sequencing (PMID 26287467)
- Bace2: single-cell sequencing (PMID 26287467)
- Bpnt1: single-cell sequencing (PMID 26287467)
- Bsg (basigin): single-cell sequencing (PMID 26287467)
- Btbd8: reported as A830010M20Rik; single-cell sequencing (PMID 26287467)
- Cbr1: single-cell sequencing (PMID 26287467)
- Cc2d1b: single-cell sequencing (PMID 26287467)
- Ccl25: single-cell sequencing (PMID 26287467)
- Ccl6: single-cell sequencing (PMID 26287467)
- Ccl9: single-cell sequencing (PMID 26287467)
- Ccn1: reported as Cyr61; single-cell sequencing (PMID 26287467)
- Ccnd1: single-cell sequencing (PMID 26287467)
- Ccnd2: single-cell sequencing (PMID 26287467)
- Cd24a: single-cell sequencing (PMID 26287467)
- Cd55: single-cell sequencing (PMID 26287467)
- Cdhr5: single-cell sequencing (PMID 26287467)
- Ces2e: single-cell sequencing (PMID 26287467)
- Chgb (chromogranin B): single-cell sequencing (PMID 26287467)
- Cib2 (calcium and integrin binding family member 2): single-cell sequencing (PMID 26287467)
- Clca1: reported as Clca3; single-cell sequencing (PMID 26287467)
- Clcn7: single-cell sequencing (PMID 26287467)
- Clpb: single-cell sequencing (PMID 26287467)
- Cmpk1: single-cell sequencing (PMID 26287467)
- Cog3: single-cell sequencing (PMID 26287467)
- Cog6: single-cell sequencing (PMID 26287467)
- Creb3l1: single-cell sequencing (PMID 26287467)
- Creb3l4: single-cell sequencing (PMID 26287467)
- Crip1: single-cell sequencing (PMID 26287467)
- Csrp2: single-cell sequencing (PMID 26287467)
- Cyb5a: reported as Cyb5; single-cell sequencing (PMID 26287467)
- Cyb5r3: single-cell sequencing (PMID 26287467)
- Cyb5rl (cytochrome b5 reductase-like): single-cell sequencing (PMID 26287467)
- Cyp2b10 (cytochrome P450, family 2, subfamily b, polypeptide 10): single-cell sequencing (PMID 26287467)
- Cyp2c29: single-cell sequencing (PMID 26287467)
- Cyp2c65: single-cell sequencing (PMID 26287467)
- Cyp2d26: single-cell sequencing (PMID 26287467)
- Cyp2j6: single-cell sequencing (PMID 26287467)
- Cyp3a11: single-cell sequencing (PMID 26287467)
- Cyp4f14 (cytochrome P450, family 4, subfamily f, polypeptide 14): single-cell sequencing (PMID 26287467)
- Dbi: single-cell sequencing (PMID 26287467)
- Dgat1: single-cell sequencing (PMID 26287467)
- Dhrs1: single-cell sequencing (PMID 26287467)
- Dmwd: single-cell sequencing (PMID 26287467)
- Dnajc10: single-cell sequencing (PMID 26287467)
- Dolpp1: single-cell sequencing (PMID 26287467)
- Dync2i1: reported as Wdr60; single-cell sequencing (PMID 26287467)
- Eef1a1: single-cell sequencing (PMID 26287467)
- Eef1b2: single-cell sequencing (PMID 26287467)
- Eif2ak3: single-cell sequencing (PMID 26287467)
- Eny2: single-cell sequencing (PMID 26287467)
- Epb41l2: reported as Epb4.1l2; single-cell sequencing (PMID 26287467)
- Ergic1: single-cell sequencing (PMID 26287467)
- Erln: single-cell sequencing (PMID 26287467)
- Ern2: single-cell sequencing (PMID 26287467)
- Fabp1: single-cell sequencing (PMID 26287467)
- Fabp2: single-cell sequencing (PMID 26287467)
- Fam107b: single-cell sequencing (PMID 26287467)
- Fam3d: reported as Oit1; single-cell sequencing (PMID 26287467)
- Far1: single-cell sequencing (PMID 26287467)
- Fbp2: single-cell sequencing (PMID 26287467)
- Fbxo3: single-cell sequencing (PMID 26287467)
- Fbxo36 (F-box protein 36): single-cell sequencing (PMID 26287467)
- Fcgbp: experiment (PMID 35165449); single-cell sequencing (PMID 26287467)
- Fdft1: single-cell sequencing (PMID 26287467)
- Ffar2: single-cell sequencing (PMID 26287467)
- Fth1: single-cell sequencing (PMID 26287467)
- Fxyd3: single-cell sequencing (PMID 26287467)
- Galnt12: single-cell sequencing (PMID 26287467)
- Gapdh: single-cell sequencing (PMID 26287467)
- Gcnt3: single-cell sequencing (PMID 26287467)
- Gfus: reported as Tsta3; single-cell sequencing (PMID 26287467)
- Gm10433: single-cell sequencing (PMID 26287467)
- Gm12070: single-cell sequencing (PMID 26287467)
- Gm17821: single-cell sequencing (PMID 26287467)
- Gm4832: single-cell sequencing (PMID 26287467)
- Gm6402: single-cell sequencing (PMID 26287467)
- Gm6525: single-cell sequencing (PMID 26287467)
- Gm6654: single-cell sequencing (PMID 26287467)
- Gm8580: single-cell sequencing (PMID 26287467)
- Gmds: single-cell sequencing (PMID 26287467)
- Gna11: single-cell sequencing (PMID 26287467)
- Gpd1: single-cell sequencing (PMID 26287467)
- Gpi1: single-cell sequencing (PMID 26287467)
- Gpx1: single-cell sequencing (PMID 26287467)
- Gpx2: single-cell sequencing (PMID 26287467)
- Gpx4: single-cell sequencing (PMID 26287467)
- Gsta1: single-cell sequencing (PMID 26287467)
- Gsta4 (glutathione S-transferase, alpha 4): single-cell sequencing (PMID 26287467)
- Gstm1: single-cell sequencing (PMID 26287467)
- Gstm3: single-cell sequencing (PMID 26287467)
- Gsto1: single-cell sequencing (PMID 26287467)
- Guca2a: single-cell sequencing (PMID 26287467)
- Guca2b: single-cell sequencing (PMID 26287467)
- H2-K1 (histocompatibility 2, K1, K region): single-cell sequencing (PMID 26287467)
- Hadh: single-cell sequencing (PMID 26287467)
- Herpud1: single-cell sequencing (PMID 26287467)
- Hid1: single-cell sequencing (PMID 26287467)
- Hnrnpc: single-cell sequencing (PMID 26287467)
- Igdcc4: single-cell sequencing (PMID 26287467)
- Itln1: single-cell sequencing (PMID 26287467)
- Khk: single-cell sequencing (PMID 26287467)
- Klf9: single-cell sequencing (PMID 26287467)
- Klk1 (kallikrein 1): single-cell sequencing (PMID 26287467)
- Krt18: single-cell sequencing (PMID 26287467)
- Krt7: single-cell sequencing (PMID 26287467)
- Krt8: single-cell sequencing (PMID 26287467)
- Ldha: single-cell sequencing (PMID 26287467)
- Lgals2: single-cell sequencing (PMID 26287467)
- Lgals4: single-cell sequencing (PMID 26287467)
- Lman2: single-cell sequencing (PMID 26287467)
- Lpin1: single-cell sequencing (PMID 26287467)
- Lypd8l: reported as 2210407C18Rik; single-cell sequencing (PMID 26287467)
- Macroh2a1: reported as H2afy; single-cell sequencing (PMID 26287467)
- Maged2: single-cell sequencing (PMID 26287467)
- Malat1 (metastasis associated lung adenocarcinoma transcript 1 (non-coding RNA)): single-cell sequencing (PMID 26287467)
- Manf: single-cell sequencing (PMID 26287467)
- Map2k3os: reported as Gm16516; single-cell sequencing (PMID 26287467)
- Map4k4: single-cell sequencing (PMID 26287467)
- Mettl4: single-cell sequencing (PMID 26287467)
- Mgam: single-cell sequencing (PMID 26287467)
- Mgst1 (microsomal glutathione S-transferase 1): single-cell sequencing (PMID 26287467)
- Mlxipl: single-cell sequencing (PMID 26287467)
- Mmp15: single-cell sequencing (PMID 26287467)
- Msrb1: single-cell sequencing (PMID 26287467)
- Mt1 (metallothionein 1): single-cell sequencing (PMID 26287467)
- Mt2 (metallothionein 2): single-cell sequencing (PMID 26287467)
- Mtrnr2l7: single-cell sequencing (PMID 26287467)
- Mttp: single-cell sequencing (PMID 26287467)
- Muc13: single-cell sequencing (PMID 26287467)
- Muc2: experiment (PMID 35165449); single-cell sequencing (PMID 26287467)
- Mvb12a: single-cell sequencing (PMID 26287467)
- Mvd: single-cell sequencing (PMID 26287467)
- Myl6b: single-cell sequencing (PMID 26287467)
- Nat10: single-cell sequencing (PMID 26287467)
- Ndrg1: single-cell sequencing (PMID 26287467)
- Ndufv3: single-cell sequencing (PMID 26287467)
- Nek6 (NIMA (never in mitosis gene a)-related expressed kinase 6): single-cell sequencing (PMID 26287467)
- Nfia: single-cell sequencing (PMID 26287467)
- Oat (ornithine aminotransferase): single-cell sequencing (PMID 26287467)
- Oaz1 (ornithine decarboxylase antizyme 1): single-cell sequencing (PMID 26287467)
- Pank2: single-cell sequencing (PMID 26287467)
- Papss2: single-cell sequencing (PMID 26287467)
- Pcid2: single-cell sequencing (PMID 26287467)
- Pdia3 (protein disulfide isomerase associated 3): single-cell sequencing (PMID 26287467)
- Pdia6 (protein disulfide isomerase associated 6): single-cell sequencing (PMID 26287467)
- Pdlim1: single-cell sequencing (PMID 26287467)
- Pds5a: single-cell sequencing (PMID 26287467)
- Phf6: single-cell sequencing (PMID 26287467)
- Pigr: single-cell sequencing (PMID 26287467)
- Pkm: single-cell sequencing (PMID 26287467)
- Ppp1r14b: single-cell sequencing (PMID 26287467)
- Prap1: single-cell sequencing (PMID 26287467)
- Prdm15: single-cell sequencing (PMID 26287467)
- Prkci: single-cell sequencing (PMID 26287467)
- Prxl2a (peroxiredoxin like 2A): reported as Fam213a; single-cell sequencing (PMID 26287467)
- Psap: single-cell sequencing (PMID 26287467)
- Ptma: single-cell sequencing (PMID 26287467)
- Rab3d: single-cell sequencing (PMID 26287467)
- Rack1: reported as Gnb2l1; single-cell sequencing (PMID 26287467)
- Rap1gap (Rap1 GTPase-activating protein): single-cell sequencing (PMID 26287467)
- Rcan3: single-cell sequencing (PMID 26287467)
- Reep5: single-cell sequencing (PMID 26287467)
- Reg1: single-cell sequencing (PMID 26287467)
- Reg4: single-cell sequencing (PMID 26287467)
- Rep15: single-cell sequencing (PMID 26287467)
- Rn45s: single-cell sequencing (PMID 26287467)
- Rnase4: single-cell sequencing (PMID 26287467)
- Rnasek (ribonuclease, RNase K): single-cell sequencing (PMID 26287467)
- Rnf225: reported as 2310014L17Rik; single-cell sequencing (PMID 26287467)
- Rpl10: single-cell sequencing (PMID 26287467)
- Rpl10a: single-cell sequencing (PMID 26287467)
- Rpl11 (ribosomal protein L11): single-cell sequencing (PMID 26287467)
- Rpl12 (ribosomal protein L12): single-cell sequencing (PMID 26287467)
- Rpl13: single-cell sequencing (PMID 26287467)
- Rpl13a: single-cell sequencing (PMID 26287467)
- Rpl14: single-cell sequencing (PMID 26287467)
- Rpl15: single-cell sequencing (PMID 26287467)
- Rpl17: single-cell sequencing (PMID 26287467)
- Rpl18: single-cell sequencing (PMID 26287467)
- Rpl18a: single-cell sequencing (PMID 26287467)
- Rpl21: single-cell sequencing (PMID 26287467)
- Rpl22: single-cell sequencing (PMID 26287467)
- Rpl23: single-cell sequencing (PMID 26287467)
- Rpl23a: single-cell sequencing (PMID 26287467)
- Rpl27a: single-cell sequencing (PMID 26287467)
- Rpl28: single-cell sequencing (PMID 26287467)
- Rpl29: single-cell sequencing (PMID 26287467)
- Rpl3: single-cell sequencing (PMID 26287467)
- Rpl31: single-cell sequencing (PMID 26287467)
- Rpl31-ps12: single-cell sequencing (PMID 26287467)
- Rpl32: single-cell sequencing (PMID 26287467)
- Rpl35a (ribosomal protein L35A): single-cell sequencing (PMID 26287467)
- Rpl36: single-cell sequencing (PMID 26287467)
- Rpl36a: single-cell sequencing (PMID 26287467)
- Rpl36al: single-cell sequencing (PMID 26287467)
- Rpl37a (ribosomal protein L37a): single-cell sequencing (PMID 26287467)
- Rpl37rt: reported as Gm13826; single-cell sequencing (PMID 26287467)
- Rpl38: single-cell sequencing (PMID 26287467)
- Rpl39 (ribosomal protein L39): single-cell sequencing (PMID 26287467)
- Rpl4: single-cell sequencing (PMID 26287467)
- Rpl41: single-cell sequencing (PMID 26287467)
- Rpl6: single-cell sequencing (PMID 26287467)
- Rpl7: single-cell sequencing (PMID 26287467)
- Rpl7a: single-cell sequencing (PMID 26287467)
- Rpl9: single-cell sequencing (PMID 26287467)
- Rplp0 (ribosomal protein lateral stalk subunit P0): single-cell sequencing (PMID 26287467)
- Rplp1: single-cell sequencing (PMID 26287467)
- Rpn2: single-cell sequencing (PMID 26287467)
- Rps10: single-cell sequencing (PMID 26287467)
- Rps12: single-cell sequencing (PMID 26287467)
- Rps13: single-cell sequencing (PMID 26287467)
- Rps14: single-cell sequencing (PMID 26287467)
- Rps15a: single-cell sequencing (PMID 26287467)
- Rps16: single-cell sequencing (PMID 26287467)
- Rps17: single-cell sequencing (PMID 26287467)
- Rps18: single-cell sequencing (PMID 26287467)
- Rps19: single-cell sequencing (PMID 26287467)
- Rps2: single-cell sequencing (PMID 26287467)
- Rps20: single-cell sequencing (PMID 26287467)
- Rps21: single-cell sequencing (PMID 26287467)
- Rps24: single-cell sequencing (PMID 26287467)
- Rps25: single-cell sequencing (PMID 26287467)
- Rps26: single-cell sequencing (PMID 26287467)
- Rps27a: single-cell sequencing (PMID 26287467)
- Rps28: single-cell sequencing (PMID 26287467)
- Rps29: single-cell sequencing (PMID 26287467)
- Rps3 (ribosomal protein S3): single-cell sequencing (PMID 26287467)
- Rps3a1: single-cell sequencing (PMID 26287467)
- Rps4x: single-cell sequencing (PMID 26287467)
- Rps5 (ribosomal protein S5): single-cell sequencing (PMID 26287467)
- Rps6: single-cell sequencing (PMID 26287467)
- Rps7: single-cell sequencing (PMID 26287467)
- Rps8: single-cell sequencing (PMID 26287467)
- Rps9: single-cell sequencing (PMID 26287467)
- Rpsa: single-cell sequencing (PMID 26287467)
- S100a11: single-cell sequencing (PMID 26287467)
- S100g: single-cell sequencing (PMID 26287467)
- Sdf2l1 (stromal cell-derived factor 2-like 1): single-cell sequencing (PMID 26287467)
- Sec11c: single-cell sequencing (PMID 26287467)
- Sec61b: single-cell sequencing (PMID 26287467)
- Sec61g: single-cell sequencing (PMID 26287467)
- Selenof: reported as Sep15; single-cell sequencing (PMID 26287467)
- Selenom: reported as Selm; single-cell sequencing (PMID 26287467)
- Selenop: reported as Sepp1; single-cell sequencing (PMID 26287467)
- Sf3b6 (splicing factor 3B, subunit 6): reported as 0610009D07Rik; single-cell sequencing (PMID 26287467)
- Sh3pxd2a: single-cell sequencing (PMID 26287467)
- Sirt2: single-cell sequencing (PMID 26287467)
- Sis: single-cell sequencing (PMID 26287467)
- Slc12a8: single-cell sequencing (PMID 26287467)
- Slc25a4: single-cell sequencing (PMID 26287467)
- Slc39a7: single-cell sequencing (PMID 26287467)
- Slc5a1: single-cell sequencing (PMID 26287467)
- Snhg4: single-cell sequencing (PMID 26287467)
- Snrpg: single-cell sequencing (PMID 26287467)
- Snx15 (sorting nexin 15): single-cell sequencing (PMID 26287467)
- Snx5: single-cell sequencing (PMID 26287467)
- Spdef: single-cell sequencing (PMID 26287467)
- Spink1: reported as Spink3; single-cell sequencing (PMID 26287467)
- Spink4: single-cell sequencing (PMID 26287467)
- Ssr2: single-cell sequencing (PMID 26287467)
- Ssr4: single-cell sequencing (PMID 26287467)
- Stard10: single-cell sequencing (PMID 26287467)
- Stc2: single-cell sequencing (PMID 26287467)
- Syngr2 (synaptogyrin 2): single-cell sequencing (PMID 26287467)
- Tbc1d8 (TBC1 domain family, member 8): single-cell sequencing (PMID 26287467)
- Tceal9: reported as Wbp5; single-cell sequencing (PMID 26287467)
- Tff3: single-cell sequencing (PMID 26287467)
- Tkfc: reported as Dak; single-cell sequencing (PMID 26287467)
- Tm4sf20 (transmembrane 4 L six family member 20): single-cell sequencing (PMID 26287467)
- Tm4sf5: single-cell sequencing (PMID 26287467)
- Tmed5: single-cell sequencing (PMID 26287467)
- Tmed9: single-cell sequencing (PMID 26287467)
- Tmem141: single-cell sequencing (PMID 26287467)
- Tmsb10: single-cell sequencing (PMID 26287467)
- Tmsb4x: single-cell sequencing (PMID 26287467)
- Tnfaip8: single-cell sequencing (PMID 26287467)
- Tpd52 (tumor protein D52): single-cell sequencing (PMID 26287467)
- Tpsg1: single-cell sequencing (PMID 26287467)
- Trim33: single-cell sequencing (PMID 26287467)
- Tspan1: single-cell sequencing (PMID 26287467)
- Tspan8 (tetraspanin 8): single-cell sequencing (PMID 26287467)
- Txndc5: single-cell sequencing (PMID 26287467)
- Ucp2: single-cell sequencing (PMID 26287467)
- Ung: single-cell sequencing (PMID 26287467)
- Wars1: single-cell sequencing (PMID 26287467)
- Xbp1 (X-box binding protein 1): single-cell sequencing (PMID 26287467)
- Zc3h4: single-cell sequencing (PMID 26287467)
- Zfp612: single-cell sequencing (PMID 26287467)
- Zfp623: single-cell sequencing (PMID 26287467)
- Zg16: single-cell sequencing (PMID 26287467)
